Organism: Mus musculus (genes given as human orthologs)
Source: Harmonizome dataset MPO Gene-Phenotype Associations
Set type: phenotype
Association: gene-phenotype associations from phenotyping studies of knockout mice
Measurement: association by various assays depending on phenotype

Genes (8):
CALCB CHGA FTO GNAS LEP PDC POMC PRKAA2

Set: abnormal urine catecholamine level
any anomaly in the urinary amount of catecholamines, including adrenaline, noradrenaline and L-dopamine; catecholamines are act as hormones or neurotransmitters and are derived from the amino acid tyrosine (Mammalian Phenotype Ontology, MP_0011478)
Link: http://www.informatics.jax.org/searches/Phat.cgi?id=MP:0011478
